GO term: positive regulation of cell cycle G2/M phase transition
Species: Canis lupus familiaris
Database: Gene Ontology annotations
Description: Any signaling pathway that activates or increases the activity of a cell cycle cyclin-dependent protein kinase to modulate the switch from G2 phase to M phase of the cell cycle.
Identifier: GO:1902751
Synonyms: up regulation of cell cycle G2/M phase transition; up-regulation of cell cycle G2/M phase transition; upregulation of cell cycle G2/M phase transition
Parent terms: is a positive regulation of cell cycle phase transition; is a regulation of cell cycle G2/M phase transition
Regulates: positively regulates cell cycle G2/M phase transition
Child terms with annotated genes: positive regulation of G2/M transition of mitotic cell cycle (14); positive regulation of G2/MI transition of meiotic cell cycle (3)
Aspect: biological process
Evidence codes: IEA electronic annotation

Genes annotated directly: involved in, IEA (5):
- ATAD5 (ATPase family AAA domain containing 5)
- CDC25B (cell division cycle 25B)
- CDC25A (cell division cycle 25A)
- CDC25C (cell division cycle 25C)
- DYRK3 (dual specificity tyrosine phosphorylation regulated kinase 3)

Further genes annotated to more specific terms (11):
RAD51B, RAB11A, RRM1, RCC2, DTL, RAD51C, CDK1, CCND1, CDC7, RRM2B, FBXO5
